Disease: MHC CLASS I DEFICIENCY 3
Species: Rattus norvegicus
Database: Rat Genome Database disease ontology annotations
Description: This disease is an autosomal recessive immunologic disorder characterized by chronic glomerulonephritis and reduced cell surface expression of class I HLA antigens.
Identifier: DOID:9009162
Synonyms: MHC1D3
Parent terms: is a MHC class I deficiency
Evidence codes: ISO sequence orthology

Genes annotated directly (1):
- Tapbp (TAP binding protein): ISO from OMIM; ISO from ClinVar PMID:25741868
